Gene list: hsa-miR-548a-3p
Species: Homo sapiens
Database: Harmonizome dataset TargetScan Predicted Conserved microRNA Targets
Link: http://www.targetscan.org/cgi-bin/targetscan/vert_70/targetscan.cgi?mirg=hsa-miR-548a-3p
Set type: microRNA
Association: target gene-microRNA associations predicted using conserved miRNA seed sequences
Measurement: association by computational motif search

Genes (882):
PCDH7, PBX2, PMPCB, HYPK, TENT2, LMO3, TCF20, MSI1, ZFPM2, PXDNL, KLF9, ATF2, PIAS1, TMT1A, ZPLD1, IER3IP1, JAKMIP3, PKNOX1, RPP30, IREB2, TGFBR3, CFHR5, SOCS6, SLC4A4, CCNYL1,
NIPBL, KMT2E, PAG1, AKAP13, PITX2, TAF4, EHMT1, SOX9, SOX15, MISO1, HNRNPUL2, FGG, LUC7L2, DMD, EIF1, CSTF3, PTBP2, ANKRD11, HERC1, TTC28, OTUD6B, ALKBH5, GGACT, RNF7, GIMAP2,
RHOB, PI4K2B, HACD3, CALB1, EMC8, TOP2B, TAB2, PCGF6, NUDT12, CWF19L2, PHC3, CAVIN4, PLPPR1, SMNDC1, TPBG, GEMIN5, DDHD1, ARL6IP1, ZFAND3, CCNA2, RNF207, DIXDC1, SETBP1, PI4KB, UGGT1,
CALM1, KDELR3, TAF5, DNM3, AFG2A, ILF3, FERMT2, TRAM2, BBS5, NIPA2, AHDC1, ZNF608, MED4, VEZT, NAB1, SUCO, POU4F1, TWNK, GNB2, SMARCD1, BHLHE22, UBE2G1, JPH1, MSL2, NSD3,
PTPN9, VTA1, ZNF80, C6orf132, BAG2, FLRT2, IKZF2, TDG, NSD2, ESX1, PIGN, PRKAA2, CLINT1, ECHS1, GLIS1, ZFYVE28, VPS37A, ENY2, KLHL15, SNRPD1, CDK13, HCFC2, PIKFYVE, LATS1, IL12B,
CBX1, INHBB, LPCAT3, KANSL1, F2RL1, MMAB, PPM1D, NEMF, ANKRD12, FBXW7, UBR2, ZYG11B, UXS1, PHF12, WNT16, SRSF1, RICTOR, SF3B3, NUFIP1, CNEP1R1, PEX13, CSDE1, SLC30A1, PPP3R1, PTEN,
TRAPPC8, PIK3R3, GPC4, RYBP, IL6R, ARF1, WWC3, IFRD1, BAZ2A, SOWAHC, FAM168B, FZD3, TNRC6B, ACVR2B, GORAB, GRIK2, NSUN5, ZFHX3, RIC3, NOG, UBE2L3, MBD2, MAFB, AFF3, CDC42BPB,
CRMP1, MYRIP, MATCAP2, KMT2D, SCHIP1, EEF1A1, KDM4C, WTAP, TBP, HNRNPA3, JMY, ATRNL1, TXNRD1, TMEM121, IQCJ-SCHIP1, ZNF280C, CKAP2L, DSCAM, MTPAP, TANC2, BAIAP2L1, MVB12B, SPRED1, VASH2, RAPGEF2,
THUMPD1, TBC1D14, CELSR1, GJC1, TXLNA, ZMYND19, CPSF2, SAMD4A, DNMT3B, SLC19A2, SERBP1, COMMD3-BMI1, BMI1, UHMK1, OTX2, ARL15, DNAJA2, AZIN1, STK4, VASP, PCBP4, MRGBP, TSPAN2, CDYL, TMEM248,
CD72, FOXJ3, ADGRB3, CSNK1D, SYNDIG1L, RHOA, ZNF148, GLI3, ZNF106, FAT1, GABPB1, ZBTB14, HMGXB4, CLEC5A, RBMS1, PLEKHG7, CTBP1, CDS2, CPEB1, YIPF6, THAP3, RAD51AP1, RNF146, FOS, PTP4A1,
DR1, CSNK1G1, ZZZ3, ZFP36L1, BCLAF3, COG3, ALG13, ERAP1, PPFIA2, PSTPIP2, PXYLP1, MCCC2, CPNE8, CDC42BPA, PPP2R5E, CNBP, PPARA, CNTN4, SCAI, PAIP2, SLC5A3, EIF4E, SMAD4, YES1, NEK7,
NREP, AMFR, GKAP1, EIF2S2, TIMP3, CXCL14, KLHL29, PARP16, STOX2, ATXN2, KHSRP, LLGL2, ARCN1, RPS27L, SPSB1, ABI2, UTP14C, EHF, PIK3R1, IFT80, NUDT11, DYNC1LI2, ALX4, MOSPD1, ARHGAP29,
NEMP1, SYNCRIP, RAB5B, SLC26A4, TP53INP1, ERC2, SSH3, SAR1B, TAFA5, B3GLCT, RBM3, MEX3C, KAT2B, TNRC18, CANX, SUN1, GNAI1, NEXMIF, BCL11A, NFKBIA, SOCS7, ALS2, TET2, TAPT1, GJA1,
ZNF572, ADSS2, PDS5B, CEP85L, MYO5A, VEZF1, BCORL1, SCG2, NINL, MMGT1, TLNRD1, PCDHAC1, PCDHA11, NUP188, PCDHA9, C3orf38, C3orf62, TPBGL, PCDHA12, PCDHA1, PCDHA13, ANKRD33B, SLC1A3, CDKN2AIP, SFMBT1,
RAD23A, PCDHAC2, PCDHA8, CELF5, PCDHA2, RPRD1A, PCDHA10, GCLC, PCDHA3, PCDHA6, PCDHA5, CELF1, PCDHA4, PCDHA7, SOS1, CTF1, SPTSSA, LHX2, MEX3D, TET1, SPATS2L, BAIAP2, TRAPPC1, RAB10, PTK2,
FHDC1, ZFR, MTDH, ASB4, HMGN4, VEGFA, YAF2, FAM53C, KDM6A, STMN2, SAMD12, SMARCAD1, BLCAP, HAPSTR1, CNTNAP2, TRERF1, SPRY2, MEX3B, PDSS2, INPPL1, RCC1, GALNT13, PNMA8A, ERLIN2, GRIA3,
ACIN1, HMGN2, VIM, LRRC7, TLK2, NAA15, ST3GAL6, THAP2, PPIG, RSBN1, FAM76A, CRACD, ACVR1B, INTS2, SERTAD2, TBCCD1, TRPM7, SAMD7, TMEM38B, ZFHX4, PCM1, CBX3, GLIS3, SHC3, DTD2,
DESI2, ARID2, DLX1, CHD6, SHPRH, SPEN, MAP6D1, BRWD3, CNOT3, SHISA9, ZMAT1, CCAR1, TBL1X, SLC25A22, LCOR, HMGCS1, SH2D4B, ADAMTS16, LINC03122, XYLT1, PCGF5, PSIP1, MID1IP1, DYNC2LI1, CTNND2,
CTBP2, RNPS1, CRTC3, CAMTA1, MAPK4, YBX2, MLLT1, PCYT1B, TAL1, LARP1, LEPROT, GABRG1, CDV3, CFAP418, GDF11, TERF2IP, ZDHHC21, TRPS1, CLTC, NRK, ELAVL1, HMGN5, CDC14B, MYB, BACH2,
PLEKHB2, CYLD, WWC1, TRAF6, CPD, REV1, SET, DDB1, WNK1, TOE1, CPSF7, NAMPT, UACA, MREG, ARPP19, NMNAT2, PCBP1, FAM120A, NOVA1, TIMELESS, MYO1B, PATZ1, COL1A1, PURB, GLCE,
RAB5A, ARK2C, ZBTB33, TMEM167B, POU2F1, KTN1, USP25, MYT1L, NUP50, VAMP2, OCLN, ARHGAP36, KRIT1, ZDHHC7, CSRNP3, SCD, FKBP1A, SIRAL1, UGCG, BDP1, KCNJ3, PSEN2, PCBP2, ELOA, RAPGEF5,
SLC2A3, SLU7, ZMYND11, SAR1A, BEND3, NUAK1, TXNDC9, COX15, SPTLC3, TOR1A, ADAMTS19, URI1, USB1, ZNF664, MTUS2, MRPL52, PRUNE1, SMAD5, DOT1L, SMPD3, HMG20A, ARHGAP21, AKT1S1, MIA2, PAX6,
ZC3H12D, WDTC1, FRMD4A, ZFAND5, DUSP7, HOXA3, NFIB, MRGPRF, GPR85, DCP1A, BCL2L15, STAM2, TUB, TSC1, CLVS1, GFPT2, GLS, DIO2, TRIM67, DYRK1A, AEBP2, STAG2, CBLN2, EPS15, INSIG2,
RBPMS, ZEB1, SGMS2, DAZ3, STRBP, DAZ4, HDAC2, DAZ2, PNISR, LSM12, DAZ1, NCOA7, TBCEL, IPPK, CCDC88A, ACOT13, NDUFS1, KCNAB1, SENP6, MAML1, GPR137C, MBD6, HIPK3, PCDHGA2, CAV1,
PCDHGB6, PCDHGA8, RTN4RL1, PCDHGB5, PCDHGA3, DCLK2, PCDHGA9, FZD4, PCDHGA10, PCDHGA5, PCDHGA4, PCDHGA7, PCDHGA6, PCDHGA1, PCDHGB4, PCDHGB2, PCDHGB1, HELZ, SLC2A12, PCDHGA11, CACNA1A, PCDHGB3, PCDHGC3, PCDHGC4, PCDHGC5,
PCDHGA12, PCDHGB7, ARMC1, BTF3L4, TTPA, STYX, SLC71A2, FAM107B, ATRX, CLYBL, TASOR, EVI5, SOX1, UBN1, DIP2A, SLC16A1, ARHGAP39, ADCY2, CDK19, MEIS2, IFT81, PTBP1, MCC, PAK4, RALB,
PEX5L, PEA15, CAV2, PRKAA1, ANP32A, CACNA1B, SYT4, KAZN, FUT4, BEND6, SGIP1, USP34, CSK, GMEB2, NBEA, DNAJB14, WWP1, TRMT9B, PTPN5, SPCS2, DGCR8, RAN, EFNB3, SATB1, RAB39A,
AK4, PRRG4, CNNM2, PPP1R14B, EML6, DPP8, MATR3, LSAMP, RBM24, ZNF618, TRPC5, VTI1A, HHLA2, AP1S3, ARHGEF12, TCF7L2, SEC63, PIK3C2B, NR2C2, FOXD3, PARD6B, AP2B1, SIPA1L2, ANKRD17, FOXA2,
RAD23B, PHF14, NOS1AP, SREK1, SOX4, ZSCAN30, DCAF7, CUL5, GID4, SLC8A1, ZFX, KCMF1, INSIG1, SREK1IP1, CALML4, HIF1AN, APLF, EYA4, USP32, MSRB3, XRN1, TGFBR1, ZNF217, DBT, ELL,
AMER1, MCTP2, SEC62, MDM4, HYCC1, EEF2K, CPEB3, NFAT5, STIM1, USP31, ERAP2, MBNL1, KLHDC10, ZBTB39, DCUN1D3, MRPS14, SCAF11, RAB2A, KCNC1, WNT5A, PDE7B, IFIT5, TEAD1, TAOK1, ARFIP2,
LDB3, BCR, FAM219B, RASL10B, YWHAZ, RNGTT, CXADR, E2F2, C3orf70, HECTD2, RNF44, SMG1, ERBIN, CPEB2, GFPT1, CCDC71L, IPMK, SLC23A2, KANSL1L, KPNA4, DHTKD1, B3GNT7, IL1R1, ZNHIT6, NRARP,
TMEM170B, SEMA3A, FAM117B, GNS, RAP2C, LRRC8C, OSBPL8, EPOP, CNOT6L, SBNO1, ABCC1, ZDHHC23, CREB5, FAM222B, SYT1, INO80D, KDM7A, FGF5, RAB22A, SLITRK4, PCLO, ELAVL3, GSK3B, LIN7C, DDX3X,
GAPVD1, UBL3, FOXP2, LRATD1, ENTPD1, TFRC, DCUN1D5, MAP4K4, NALF2, TENT4A, NAA50, ARHGAP5, MIER1, SELENOI, LONRF2, CCDC50, TBC1D15, NFIA, FGFR3, CELF2, PLCXD3, RMND5A, TOR1AIP2, ATXN1, PMEPA1,
KIF3B, TMEM242, CLOCK, C17orf75, ARHGAP26, MTF1, ADCY5, ANKRD50, ADAT2, ELK4, APBA1, TMEM178B, ATXN7, DENND11, ONECUT2, NEGR1, ZNF655, MAF, CACNA1C, CALU, ZC3H12C, FOXO3, DCC, SLF2, PHACTR2,
ZNF516, PARVA, BCL11B, MEF2D, DDX3Y, KCTD12, RUBCN, SH3TC2, ANKRD52, CLSPN, DLGAP2, CREB1, CREBRF, SV2B, TRDMT1, ERG, ADAMTS5, DNAAF9, EXOC5, LMLN, NUFIP2, TRABD2B, SLC39A14, SHISAL1, MRPL30,
ARFGEF3, ZBTB34, FOXK1, STAMBP, XPR1, STXBP5L, MFAP3
